Leber congenital amaurosis 8
Rattus norvegicus, Rat Genome Database disease ontology annotations

A Leber congenital amaurosis that is characterized by night blindness and thick unlaminated retinas and has material basis in mutation in the CRB1 gene on chromosome 1q31-q32.

Identifier: DOID:0110079
Synonyms: LCA8
Parent terms: is a autosomal recessive disease; is a Leber congenital amaurosis
Evidence codes: ISO sequence orthology; ISS sequence or structural similarity

Genes annotated directly (1):
- Crb1 (crumbs cell polarity complex component 1): ISO from OMIM; ISO from ClinVar PMID:10508521; ISS from MouseDO
